# GATA4 (AT3G60530)

Organism: Arabidopsis thaliana
Source: AGRIS AtRegNet

Confirmed direct targets, PMID 25533953 (2):
- PGSIP1 (plant glycogenin-like starch initiation protein 1)
- GLP10 (germin-like protein 10)

Unconfirmed direct targets, PMID 23825216 (1):
HAK5
